Organism: Homo sapiens
Source: Enrichr library Rummagene signatures
Set type: gene sets mined from supplementary tables of open-access papers
Resource: https://rummagene.com/

Labelled down (39):
ABCB7, ABCG4, ABCG5, ABCC12, ABCB8, ABCB11, ABCD4, ABCG2, ABCB10, ABCB4, ABCC4, ABCA7, ABCD1, ABCA1, ABCA5, ABCA8, ABCD2, ABCB9, ABCC6, ABCA12, ABCA3, ABCC9, ABCB5, ABCA9, TAP2,
ABCC8, ABCC5, ABCG8, TAP1, ABCA6, ABCC3, ABCA4, ABCB6, ABCC1, ABCC2, ABCB1, ABCA2, ABCD3, ABCA13

Gene list: PMC4496176-oncotarget-06-8687-s002.xls-prostate down-regulated-Unnamed 13
Study: PMC4496176
